negative regulation of embryonic development
Homo sapiens, miEAA, miRPathDB GO Biological process mature

microRNAs (6):
- hsa-miR-143-3p
- hsa-miR-200a-5p
- hsa-miR-22-3p
- hsa-miR-29a-3p
- hsa-miR-29b-3p
- hsa-miR-744-5p
